microRNA set: glycerol-3-phosphate O-acyltransferase activity (GO:0004366)
Species: Homo sapiens
Database: miEAA, GO Annotations indirect mature

microRNAs (128):
- hsa-let-7a-5p
- hsa-let-7b-5p
- hsa-let-7c-5p
- hsa-let-7d-5p
- hsa-let-7e-5p
- hsa-let-7f-5p
- hsa-let-7g-5p
- hsa-let-7i-5p
- hsa-miR-1-3p
- hsa-miR-101-3p
- hsa-miR-106b-5p
- hsa-miR-1224-3p
- hsa-miR-1226-3p
- hsa-miR-122b-3p
- hsa-miR-1237-5p
- hsa-miR-1247-3p
- hsa-miR-125a-5p
- hsa-miR-125b-5p
- hsa-miR-1260a
- hsa-miR-1260b
- hsa-miR-128-3p
- hsa-miR-1296-3p
- hsa-miR-1343-3p
- hsa-miR-1343-5p
- hsa-miR-149-5p
- hsa-miR-155-5p
- hsa-miR-16-5p
- hsa-miR-17-5p
- hsa-miR-194-3p
- hsa-miR-19a-3p
- hsa-miR-19b-3p
- hsa-miR-203b-3p
- hsa-miR-205-3p
- hsa-miR-20a-5p
- hsa-miR-20b-5p
- hsa-miR-21-3p
- hsa-miR-21-5p
- hsa-miR-216a-3p
- hsa-miR-2278
- hsa-miR-24-3p
- hsa-miR-27a-3p
- hsa-miR-27b-3p
- hsa-miR-3156-3p
- hsa-miR-3160-3p
- hsa-miR-3176
- hsa-miR-3178
- hsa-miR-3180
- hsa-miR-3180-3p
- hsa-miR-3190-5p
- hsa-miR-3196
- hsa-miR-345-3p
- hsa-miR-3681-3p
- hsa-miR-3692-5p
- hsa-miR-377-5p
- hsa-miR-3922-3p
- hsa-miR-3926
- hsa-miR-3927-3p
- hsa-miR-3940-3p
- hsa-miR-3960
- hsa-miR-423-5p
- hsa-miR-4267
- hsa-miR-4284
- hsa-miR-4301
- hsa-miR-4319
- hsa-miR-4328
- hsa-miR-4447
- hsa-miR-4451
- hsa-miR-4458
- hsa-miR-4467
- hsa-miR-4472
- hsa-miR-4480
- hsa-miR-4486
- hsa-miR-4488
- hsa-miR-4500
- hsa-miR-450b-3p
- hsa-miR-4519
- hsa-miR-4539
- hsa-miR-455-3p
- hsa-miR-4633-3p
- hsa-miR-4661-5p
- hsa-miR-4697-5p
- hsa-miR-4713-3p
- hsa-miR-4732-3p
- hsa-miR-483-3p
- hsa-miR-484
- hsa-miR-508-5p
- hsa-miR-513a-5p
- hsa-miR-519d-3p
- hsa-miR-520a-5p
- hsa-miR-525-5p
- hsa-miR-532-3p
- hsa-miR-548s
- hsa-miR-5571-5p
- hsa-miR-5693
- hsa-miR-6071
- hsa-miR-6086
- hsa-miR-619-5p
- hsa-miR-626
- hsa-miR-627-3p
- hsa-miR-638
- hsa-miR-6499-3p
- hsa-miR-6500-5p
- hsa-miR-6501-3p
- hsa-miR-6506-5p
- hsa-miR-6516-5p
- hsa-miR-670-5p
- hsa-miR-6742-3p
- hsa-miR-6777-5p
- hsa-miR-6783-3p
- hsa-miR-6799-5p
- hsa-miR-6816-5p
- hsa-miR-6831-5p
- hsa-miR-6838-3p
- hsa-miR-6846-5p
- hsa-miR-6848-5p
- hsa-miR-6852-5p
- hsa-miR-6874-5p
- hsa-miR-6876-3p
- hsa-miR-6889-5p
- hsa-miR-7113-3p
- hsa-miR-766-3p
- hsa-miR-769-3p
- hsa-miR-8072
- hsa-miR-93-3p
- hsa-miR-93-5p
- hsa-miR-939-3p
- hsa-miR-939-5p
- hsa-miR-98-5p
